# negative regulation of transcription by RNA polymerase III

Organism: Mus musculus
Source: Gene Ontology annotations
Aspect: biological process
Evidence codes: IBA biological aspect of ancestor; IDA direct assay; IEA electronic annotation; IMP mutant phenotype; ISO sequence orthology; ISS sequence or structural similarity

Any process that stops, prevents, or reduces the frequency, rate or extent of transcription mediated by RNA polymerase III.

Genes annotated directly (5):
- Prdx5 (peroxiredoxin 5): involved in, IEA; ISO
- Setd5 (SET domain containing 5): involved in, IMP PMID:30455454
- Ski (ski proto-oncogene): involved in, IMP (has input Odc1) PMID:10049357
- Nab2 (Ngfi-A binding protein 2): acts upstream of or within, ISO PMID:8668170
- Maf1 (MAF1 homolog, negative regulator of RNA polymerase III): involved in, IDA PMID:18377933; IEA; ISS; IBA; 1 more

Identifier: GO:0016480
Synonyms: down regulation of transcription from RNA polymerase III promoter; down-regulation of transcription from RNA polymerase III promoter; downregulation of transcription from RNA polymerase III promoter; negative regulation of transcription from Pol III promoter; negative regulation of transcription from RNA polymerase III promoter
Parent terms: is a regulation of transcription by RNA polymerase III; is a negative regulation of DNA-templated transcription
Regulates: negatively regulates transcription by RNA polymerase III
